hydro-lyase activity (GO:0016836)
Homo sapiens, miEAA, GO Annotations indirect mature

microRNAs (31):
hsa-miR-132-3p, hsa-miR-6814-5p, hsa-miR-147a, hsa-miR-3119, hsa-miR-192-5p, hsa-miR-6506-5p, hsa-miR-150-5p, hsa-miR-6504-3p, hsa-miR-6806-5p, hsa-miR-6727-3p, hsa-miR-5089-5p, hsa-miR-4279, hsa-miR-105-5p, hsa-miR-15a-3p, hsa-miR-4474-3p, hsa-miR-7853-5p, hsa-miR-4722-3p, hsa-miR-3926, hsa-miR-124-3p, hsa-miR-6778-3p, hsa-miR-498-5p, hsa-miR-7108-5p, hsa-miR-5704, hsa-miR-6747-3p, hsa-miR-26b-5p,
hsa-miR-562, hsa-miR-4717-5p, hsa-miR-619-5p, hsa-miR-5697, hsa-miR-34b-3p, hsa-miR-1976
